Drugs and their targets in the Therapeutic Target Database (DSigDB)
Organism: Homo sapiens

CHEMBL377935: inhibitor of GRM5
CHEMBL396078: inhibitor of GRM5
N-(3-acetamidophenyl)-3-chlorobenzamide: inhibitor of GRM5
SIB 1893: inhibitor of GRM5
CHEMBL525384: inhibitor of GRM5
N-(2-phenylimidazo[1,2-a]pyridin-3-yl)benzamide: inhibitor of GRM5
Dipraglurant: modulator of GRM5; drug s of GRM5
CHEMBL206574: inhibitor of GRM5
Mavoglurant: drug s of GRM5
CHEMBL1080998: inhibitor of GRM5
CHEMBL1081367: inhibitor of GRM5
CHEMBL191039: inhibitor of GRM5
UNII-MQ908Y1ZB2: antagonist of GRM5; drug s of GRM5
Fenobam: modulator of GRM5; drug s of GRM5
CHEMBL381482: inhibitor of GRM5
CHEMBL1080816: inhibitor of GRM5
CHEMBL551958: inhibitor of GRM5
LY 467711: antagonist of GRM5; drug s of GRM5
CHEMBL1076333: inhibitor of GRM5, GRM1
CHEMBL1075626: inhibitor of GRM5, GRM1
2-amino-4-phosphonobutanoic acid: inhibitor of GRM8
(RS)-PPG: agonist of GRM8
L-AP4: inhibitor of GRM8, GRM4
CHEMBL265856: inhibitor of GRPR
CHEMBL274874: inhibitor of GRPR
CHEMBL386480: inhibitor of GRPR
CHEMBL411016: inhibitor of GRPR
CHEMBL415021: inhibitor of GRPR
Pyridine, 5-((1-(3-(1-methylethyl)-1,2,4-oxadiazol-5-yl)-4-piperidinyl)methoxy)-2-(4-(methylsulfonyl)phenyl)-: agonist of GRPR; drug s of GRPR
[Tyr4]Bombesin: inhibitor of GRPR
CHEMBL263873: inhibitor of GRPR
CHEMBL415110: inhibitor of GRPR
[N40,Pro1,Tyr4]BB: inhibitor of GRPR
CHEMBL406013: inhibitor of GRPR
CHEMBL269024: inhibitor of GRPR
CHEMBL440986: inhibitor of GRPR
CHEMBL438290: inhibitor of GRPR
CHEMBL437655: inhibitor of GRPR
CHEMBL407022: inhibitor of GRPR
CHEMBL266079: inhibitor of GRPR
